Organism: Homo sapiens
Source: miEAA, miRPathDB GO Biological process mature

microRNAs (1):
- hsa-miR-452-5p

microRNA set: microtubule anchoring
